Set: DKC1
Species: Homo sapiens
Database: Enrichr library huMAP
Set type: proteins that physically interact with the named protein or belong to its complex
Resource: http://proteincomplexes.org/

Genes (9):
- DHX30 (DExH-box helicase 30)
- LARP7 (La ribonucleoprotein 7, transcriptional regulator)
- MPHOSPH10 (M-phase phosphoprotein 10)
- NOP56 (NOP56 ribonucleoprotein)
- PES1 (pescadillo ribosomal biogenesis factor 1)
- RPF2 (ribosome production factor 2 homolog)
- STAU2 (staufen double-stranded RNA binding protein 2)
- TENT4B (terminal nucleotidyltransferase 4B)
- WDR36 (WD repeat domain 36)
